# negative regulation of hyaluronan biosynthetic process

Organism: Mus musculus
Source: Gene Ontology annotations
Aspect: biological process
Evidence codes: IEA electronic annotation; IMP mutant phenotype; ISO sequence orthology; ISS sequence or structural similarity

Any process that stops, prevents or reduces the frequency, rate or extent of hyaluronan biosynthetic process.

Genes annotated directly (4):
- Ap2a1 (adaptor-related protein complex 2, alpha 1 subunit): involved in, ISS; IEA; ISO
- Cltc (clathrin heavy chain): involved in, ISS; IEA; ISO
- Smpd3 (sphingomyelin phosphodiesterase 3, neutral): acts upstream of or within, IMP PMID:22383528
- Tgfb1 (transforming growth factor, beta 1): involved in, ISS; IEA; ISO

Identifier: GO:1900126
Synonyms: down regulation of hyaluronan anabolism; down regulation of hyaluronan biosynthesis; down regulation of hyaluronan biosynthetic process; down regulation of hyaluronan formation; down regulation of hyaluronan synthesis; down-regulation of hyaluronan anabolism
Parent terms: is a negative regulation of macromolecule biosynthetic process; is a negative regulation of carbohydrate metabolic process; is a regulation of hyaluronan biosynthetic process
Regulates: negatively regulates hyaluronan biosynthetic process
